Curated Gene Ontology annotations of one organism
Evidence codes: ISS sequence or structural similarity

mitochondrial inner membrane (cellular component, GO:0005743)
- MT-CYB (Cytochrome b): located in, ISS

Organism: Crocidura gueldenstaedtii
